Disease: occipital horn syndrome
Species: Mus musculus
Database: Rat Genome Database disease ontology annotations
Description: A metal metabolism disorder characterized by hyperelastic and bruisable skin, hernias, bladder diverticula, hyperextensible joints, varicosities, abnormal copper transport, and multiple skeletal abnormalities that has material basis in X-linked recessive inheritance of mutations in ATP7A on Xq21.1. This disorder is allelic to Menkes disease.
Identifier: DOID:0111272
Synonyms: EDS9; EDS IX; Ehlers-Danlos syndrome, occipital horn type; Ehlers-Danlos syndrome type 9; Ehlers-Danlos syndrome type IX; OHS
Parent terms: is a X-linked recessive disease; is a Ehlers-Danlos syndrome; is a cutis laxa; is a metal metabolism disorder
Evidence codes: IAGP association of genotype and phenotype; ISO sequence orthology

Genes annotated directly (1):
- Atp7a (ATPase, copper transporting, alpha polypeptide): IAGP PMID:7887410; ISO from CTD; ISO from OMIM; 2 more
